# glucosidase activity

Organism: Mus musculus
Source: Gene Ontology annotations
Aspect: molecular function
Evidence codes: ISO sequence orthology

Catalysis of the hydrolysis of glucosyl compounds, substances containing a group derived from a cyclic form of glucose or a glucose derivative.

Genes annotated directly (1):
- Ganab (alpha glucosidase 2 alpha neutral subunit): enables, ISO PMID:9148925

Further genes annotated to more specific terms (10):
Pgghg, Gba1, Lct, Gaa, Mogs, Gba2, Sis, Agl, Mgam, Ganc

Identifier: GO:0015926
Parent terms: is a hydrolase activity, hydrolyzing O-glycosyl compounds
Child terms with annotated genes: beta-glucosidase activity (3); protein-glucosylgalactosylhydroxylysine glucosidase activity (1); alpha-glucosidase activity (7)
